NONMMUG000097
Mus musculus, miEAA, NPInter mature

microRNAs (2):
mmu-miR-143-3p, mmu-miR-33-5p
